# vesicle scission

Organism: Schizosaccharomyces pombe
Source: Gene Ontology annotations
Aspect: biological process
Evidence codes: NAS non-traceable author statement

The membrane scission process that is the final step in the formation of a vesicle, leading to separation from its parent membrane. Vesicle scission involves the constriction of a neck-forming protein complex, consisting e.g. of dynamin, around the budded membrane, leading to vesicle closure during its separation from the parent membrane.

Genes annotated directly (1):
- vps1 (dynamin family protein Vps1): involved in, NAS

Identifier: GO:0099050
Parent terms: is a membrane fission
